GO term: molybdopterin adenylyltransferase complex
Species: Aspergillus nidulans FGSC A4
Database: Gene Ontology annotations
Description: A heterotetrameric protein complex which adenylates two molecules of the sulfur carrier subunit of the molybdopterin cofactor synthase using ATP as part of molybdopterin cofactor (Moco) biosynthesis. In E. coli the subunits are MoeB and MoaD; in human the subunits are MOCS3 and MOCS2A. Moco biosynthesis and its constituent molecules are evolutionarily conserved.
Identifier: GO:1990133
Synonyms: molybdopterin cofactor (Moco) biosynthesis adenylyltransferase complex; MPT adenylyltransferase complex
Parent terms: is a adenylyltransferase complex; part of cytosol
Aspect: cellular component
Evidence codes: IBA biological aspect of ancestor

Genes annotated directly (1):
- cnxG: part of, IBA
